Disease: premature ovarian failure 21
Species: Homo sapiens
Database: GenCC gene-disease validity submissions
Identifier: MONDO:0957216

Genes (1):
- TP63 (tumor protein p63): moderate (autosomal dominant, Ambry Genetics); strong (autosomal dominant, Labcorp Genetics (formerly Invitae)) PMID:30924587 PMID:35801529
